GOMF_MONOAMINE_OXIDASE_ACTIVITY
Homo sapiens, MSigDB 2026.2.Hs, GO molecular function

monoamine oxidase activity

Exact source: GO:0097621

Members (10):
RNLS AOC2 VCAM1 IL4I1 AOC1 DDO AOC3 DAO MAOA MAOB
